establishment of glial blood-brain barrier
Danio rerio, Gene Ontology annotations

Establishment of the glial barrier between the blood and the brain. The glial cells in the brain are packed tightly together preventing the passage of most molecules from the blood into the brain. Only lipid soluble molecules or those that are actively transported can pass through the blood-brain barrier.

Identifier: GO:0060857
Synonyms: establishment of glial BBB; establishment of glial blood/brain barrier
Parent terms: is a glial cell development; is a establishment of blood-brain barrier
Aspect: biological process
Evidence codes: IMP mutant phenotype

Genes annotated directly (1):
- fmnl2b (formin like 2b): acts upstream of or within, IMP PMID:35608697
